CTAGE4 (Homo sapiens): relations recorded in curated interaction databases

CTAGE4 interacts with MIA2 (BioGRID) [PMID 28514442, 33961781].